Set: Signaling by LTK
Species: Homo sapiens
Database: Harmonizome dataset Reactome Pathways 2024
Link: https://reactome.org/PathwayBrowser/#/R-HSA-9842663
Set type: pathway
Association: protein-pathway associations from curated pathways
Measurement: association by literature curation

Genes (12):
- SHC1 (SHC adaptor protein 1)
- TNK2 (tyrosine kinase non receptor 2)
- PIK3CB (phosphatidylinositol-4,5-bisphosphate 3-kinase catalytic subunit beta)
- ALKAL2 (ALK and LTK ligand 2)
- IRS1 (insulin receptor substrate 1)
- GRB2 (growth factor receptor bound protein 2)
- LTK (leukocyte receptor tyrosine kinase)
- ALKAL1 (ALK and LTK ligand 1)
- PIK3R1 (phosphoinositide-3-kinase regulatory subunit 1)
- SOS1 (SOS Ras/Rac guanine nucleotide exchange factor 1)
- PIK3CA (phosphatidylinositol-4,5-bisphosphate 3-kinase catalytic subunit alpha)
- PIK3R2 (phosphoinositide-3-kinase regulatory subunit 2)
